microRNA set: GO0014823 response to activity
Species: Rattus norvegicus
Database: miEAA, miRWalk GO mature

microRNAs (12):
- rno-let-7d-5p
- rno-miR-124-3p
- rno-miR-200a-3p
- rno-miR-429
- rno-miR-320-3p
- rno-miR-18a-5p
- rno-miR-200c-3p
- rno-miR-145-5p
- rno-miR-206-3p
- rno-miR-1-3p
- rno-miR-29b-3p
- rno-miR-200b-3p
